carbohydrate transmembrane transporter activity
Xenopus tropicalis, Gene Ontology annotations

Enables the transfer of carbohydrate from one side of a membrane to the other.

Identifier: GO:0015144
Parent terms: is a transmembrane transporter activity
Child terms with annotated genes: carbohydrate:monoatomic cation symporter activity (9); oligosaccharide transmembrane transporter activity (4); glycerol transmembrane transporter activity (6); sugar transmembrane transporter activity (23)
Aspect: molecular function
Evidence codes: IEA electronic annotation

Genes annotated directly (1):
- tmem144 (transmembrane protein 144): enables, IEA

Further genes annotated to more specific terms (32):
aqp1 aqp10 aqp3 aqp7 aqp9 fdft1 LOC100489930 LOC100496642 slc23a2 slc2a1 slc2a10 slc2a11 slc2a11.2 slc2a11.3 slc2a11l2 slc2a12 slc2a2 slc2a3 slc2a4 slc2a5 slc2a7 slc2a8 slc2a9 slc2a9l slc45a1
slc45a2 slc45a3 slc50a1 slc5a10 slc5a2 slc5a9 zfyve9
